Organism: Homo sapiens
Source: Harmonizome dataset GO Biological Process Annotations 2015
Set type: biological process

Genes (51):
PIN1, PPIF, CWC27, EGLN1, P3H3, P4HA1, PPIL2, TTC9B, OGFOD1, FKBP10, P3H2, PPIL1, PTPA, FKBP5, FKBPL, PPIA, PPIAL4D, FKBP1B, P4HA3, PPWD1, FKBP11, PPIL6, PPIE, RANBP2, FKBP14,
PPIAL4A, FKBP1A, EGLN2, PPID, FKBP3, PPIC, PIN4, PDIA2, PPIH, FKBP6, EGLN3, FKBP9, P4HA2, P4HB, PPIL3, PPIG, P3H1, PPIB, FKBP4, CRTAP, PPIL4, FKBP2, NTMT1, NKTR, FKBP7,
FKBP8

Gene set: peptidyl-proline modification
The modification of peptidyl-proline. (Gene Ontology, GO_0018208)
Link: http://amigo.geneontology.org/amigo/term/GO:0018208
